Organism: Homo sapiens
Source: Harmonizome dataset Sanger Dependency Map Cancer Cell Line Proteomics
Set type: cell line
Association: gene-cell line associations by differential expression of genes across cell lines
Measurement: protein expression by mass spectrometry

Higher abundance (100):
- AAAS (aladin WD repeat nucleoporin)
- ABCC6 (ATP binding cassette subfamily C member 6)
- AK6 (adenylate kinase 6)
- ANK1 (ankyrin 1)
- AP2B1 (adaptor related protein complex 2 subunit beta 1)
- APMAP (adipocyte plasma membrane associated protein)
- ATL3 (atlastin GTPase 3)
- B4GALT5 (beta-1,4-galactosyltransferase 5)
- BRIX1 (biogenesis of ribosomes BRX1)
- C12orf43 (chromosome 12 open reading frame 43)
- CCDC71L (coiled-coil domain containing 71 like)
- CEPT1 (choline/ethanolamine phosphotransferase 1)
- CHMP7 (charged multivesicular body protein 7)
- CLPTM1L (CLPTM1 like)
- COIL (coilin)
- CSNK1A1 (casein kinase 1 alpha 1)
- DCUN1D5 (defective in cullin neddylation 1 domain containing 5)
- DDX18 (DEAD-box helicase 18)
- DEK (DEK proto-oncogene)
- DERL1 (derlin 1)
- EFTUD2 (elongation factor Tu GTP binding domain containing 2)
- EPPK1 (epiplakin 1)
- EXT2 (exostosin glycosyltransferase 2)
- EYA3 (EYA transcriptional coactivator and phosphatase 3)
- GNAI3 (G protein subunit alpha i3)
- GOLGA7 (golgin A7)
- GPAA1 (glycosylphosphatidylinositol anchor attachment 1)
- HEATR1 (HEAT repeat containing 1)
- HM13 (histocompatibility minor 13)
- HSD17B12 (hydroxysteroid 17-beta dehydrogenase 12)
- IGSF1 (immunoglobulin superfamily member 1)
- IMP3 (IMP U3 small nucleolar ribonucleoprotein 3)
- KHK (ketohexokinase)
- KRT5 (keratin 5)
- KRT9 (keratin 9)
- L2HGDH (L-2-hydroxyglutarate dehydrogenase)
- LMTK2 (lemur tail kinase 2)
- MBOAT7 (membrane bound acylglycerophosphatidylinositol O-acyltransferase MBOAT7)
- MOGS (mannosyl-oligosaccharide glucosidase)
- MPZL1 (myelin protein zero like 1)
- MTCH2 (mitochondrial carrier 2)
- MTX1 (metaxin 1)
- MYBBP1A (MYB binding protein 1a)
- MYO1B (myosin IB)
- NAT10 (N-acetyltransferase 10)
- NCBP1 (nuclear cap binding protein subunit 1)
- NEDE (nephropathy, progressive, with deafness)
- NOC2L (NOC2 like nucleolar associated transcriptional repressor)
- NUP107 (nucleoporin 107)
- NUP133 (nucleoporin 133)
- NUP155 (nucleoporin 155)
- NUP160 (nucleoporin 160)
- NUP205 (nucleoporin 205)
- NUP85 (nucleoporin 85)
- NUP93 (nucleoporin 93)
- OSBPL8 (oxysterol binding protein like 8)
- PACSIN3 (protein kinase C and casein kinase substrate in neurons 3)
- PAK1IP1 (PAK1 interacting protein 1)
- PDCD6 (programmed cell death 6)
- PDE3A (phosphodiesterase 3A)
- PELP1 (proline, glutamate and leucine rich protein 1)
- PET117 (PET117 cytochrome c oxidase chaperone)
- PIGS (phosphatidylinositol glycan anchor biosynthesis class S)
- POLR1G (RNA polymerase I subunit G)
- PREB (prolactin regulatory element binding)
- PRPF19 (pre-mRNA processing factor 19)
- PRPF8 (pre-mRNA processing factor 8)
- PTBP1 (polypyrimidine tract binding protein 1)
- PTPMT1 (protein tyrosine phosphatase mitochondrial 1)
- RAB11B (RAB11B, member RAS oncogene family)
- RABEPK (Rab9 effector protein with kelch motifs)
- RBFOX2 (RNA binding fox-1 homolog 2)
- RCL1 (RNA terminal phosphate cyclase like 1)
- RPL15 (ribosomal protein L15)
- RPL18A (ribosomal protein L18a)
- RRP1 (ribosomal RNA processing 1)
- SEC11A (SEC11 homolog A, signal peptidase complex subunit)
- SEC61B (SEC61 translocon subunit beta)
- SEC61G (SEC61 translocon subunit gamma)
- SEC62 (SEC62 preprotein translocation factor)
- SLC3A2 (solute carrier family 3 member 2)
- SLC7A5 (solute carrier family 7 member 5)
- SMARCA5 (SNF2 related chromatin remodeling ATPase 5)
- SPAG1 (sperm associated antigen 1)
- SPCS2 (signal peptidase complex subunit 2)
- SPCS3 (signal peptidase complex subunit 3)
- STAG1 (STAG1 cohesin complex component)
- SURF6 (surfeit 6)
- TEX10 (testis expressed 10)
- TFAP2A (transcription factor AP-2 alpha)
- TIMMDC1 (translocase of inner mitochondrial membrane domain containing 1)
- TLK2 (tousled like kinase 2)
- TMEM126A (transmembrane protein 126A)
- TMX1 (thioredoxin related transmembrane protein 1)
- TOMM5 (translocase of outer mitochondrial membrane 5)
- TTI1 (TELO2 interacting protein 1)
- U2SURP (U2 snRNP associated SURP domain containing)
- VN1R110P (vomeronasal 1 receptor 110 pseudogene)
- WAPL (WAPL cohesin release factor)
- ZNF292 (zinc finger protein 292)

Lower abundance (99):
- NOL4L (nucleolar protein 4 like)
- CBL (Cbl proto-oncogene)
- SARNP (SAP domain containing ribonucleoprotein)
- SEC31A (SEC31 homolog A, COPII component)
- DNPH1 (2'-deoxynucleoside 5'-phosphate N-hydrolase 1)
- HMBS (hydroxymethylbilane synthase)
- SEZ6L2 (seizure related 6 homolog like 2)
- SEMA3D (semaphorin 3D)
- ANXA6 (annexin A6)
- CNOT3 (CCR4-NOT transcription complex subunit 3)
- SAP130 (Sin3A associated protein 130)
- RTN4IP1 (reticulon 4 interacting protein 1)
- SSU72 (SSU72 homolog, RNA polymerase II CTD phosphatase)
- AP1G2 (adaptor related protein complex 1 subunit gamma 2)
- TCIRG1 (T cell immune regulator 1, ATPase H+ transporting V0 subunit a3)
- TUBB2B (tubulin beta 2B class IIb)
- NCR3LG1 (natural killer cell cytotoxicity receptor 3 ligand 1)
- FMNL2 (formin like 2)
- COX6B1 (cytochrome c oxidase subunit 6B1)
- CC2D1B (coiled-coil and C2 domain containing 1B)
- SLK (STE20 like kinase)
- CLASP2 (cytoplasmic linker associated protein 2)
- SH3GLB2 (SH3 domain containing GRB2 like, endophilin B2)
- PRRC2B (proline rich coiled-coil 2B)
- ASF1A (anti-silencing function 1A histone chaperone)
- AIDA (axin interactor, dorsalization associated)
- BCL7A (BAF chromatin remodeling complex subunit BCL7A)
- CLDN12 (claudin 12)
- MTMR14 (myotubularin related protein 14)
- PFDN4 (prefoldin subunit 4)
- COPS4 (COP9 signalosome subunit 4)
- CMTR1 (cap methyltransferase 1)
- CSRP1 (cysteine and glycine rich protein 1)
- MDP1 (magnesium dependent phosphatase 1)
- ARL3 (ARF like GTPase 3)
- GID8 (GID complex subunit 8 homolog)
- IFT25 (intraflagellar transport 25)
- HERC1 (HECT and RLD domain containing E3 ubiquitin protein ligase family member 1)
- PLA2G4A (phospholipase A2 group IVA)
- BROX (BRO1 domain and CAAX motif containing)
- DUS3L (dihydrouridine synthase 3 like)
- USP11 (ubiquitin specific peptidase 11)
- MCEE (methylmalonyl-CoA epimerase)
- NMNAT1 (nicotinamide nucleotide adenylyltransferase 1)
- TBC1D9B (TBC1 domain family member 9B)
- HLA-DRB1 (major histocompatibility complex, class II, DR beta 1)
- RNPEP (arginyl aminopeptidase)
- YTHDC2 (YTH N6-methyladenosine RNA binding protein C2)
- YTHDF1 (YTH N6-methyladenosine RNA binding protein F1)
- HAGH (hydroxyacylglutathione hydrolase)
- PPP2R1B (protein phosphatase 2 scaffold subunit Abeta)
- ADI1 (acireductone dioxygenase 1)
- UBE2K (ubiquitin conjugating enzyme E2 K)
- ZIC2 (Zic family zinc finger 2)
- BRCA2 (BRCA2 DNA repair associated)
- RANBP3 (RAN binding protein 3)
- AKR1A1 (aldo-keto reductase family 1 member A1)
- MTG1 (mitochondrial ribosome associated GTPase 1)
- NUDT9 (nudix hydrolase 9)
- PEX19 (peroxisomal biogenesis factor 19)
- SCG2 (secretogranin II)
- KIF13B (kinesin family member 13B)
- HESX1 (HESX homeobox 1)
- GMFB (glia maturation factor beta)
- PFDN1 (prefoldin subunit 1)
- CUL4A (cullin 4A)
- UBE2T (ubiquitin conjugating enzyme E2 T)
- IRF2BP1 (interferon regulatory factor 2 binding protein 1)
- ACAA2 (acetyl-CoA acyltransferase 2)
- WDR26 (WD repeat domain 26)
- NOAZFP (nucleolar atypical zinc finger)
- GOT1 (glutamic-oxaloacetic transaminase 1)
- XTBD1 (XRN2 binding domain containing 1)
- DYNC1LI1 (dynein cytoplasmic 1 light intermediate chain 1)
- RABEP2 (rabaptin, RAB GTPase binding effector protein 2)
- TBCA (tubulin folding cofactor A)
- ERICH5 (glutamate rich 5)
- DEGS1 (delta 4-desaturase, sphingolipid 1)
- CHTF8 (chromosome transmission fidelity factor 8)
- HSP90AA4P (heat shock protein 90 alpha family class A member 4, pseudogene)
- PTMS (parathymosin)
- USP47 (ubiquitin specific peptidase 47)
- SRSF2 (serine and arginine rich splicing factor 2)
- NHERF2 (NHERF family PDZ scaffold protein 2)
- C11orf16 (chromosome 11 open reading frame 16)
- POLR3A (RNA polymerase III subunit A)
- UQCC1 (ubiquinol-cytochrome c reductase complex assembly factor 1)
- ROCK1 (Rho associated coiled-coil containing protein kinase 1)
- GNPDA1 (glucosamine-6-phosphate deaminase 1)
- NEDD8 (NEDD8 ubiquitin like modifier)
- CBX5 (chromobox 5)
- CUTC (cutC copper transporter)
- CHD8 (chromodomain helicase DNA binding protein 8)
- PIN4 (peptidylprolyl cis/trans isomerase, NIMA-interacting 4)
- ZC3H18 (zinc finger CCCH-type containing 18)
- SMAD4 (SMAD family member 4)
- LTV1 (LTV1 ribosome biogenesis factor)
- TRMT5 (tRNA methyltransferase 5)
- PKLR (pyruvate kinase L/R)

Set: Ca-Ski
cell line derived from Cervical Carcinoma Metastasis (Cell Model Passports, SIDM00923)
Link: https://cellmodelpassports.sanger.ac.uk/passports/SIDM00923
